Organism: Homo sapiens
Source: Enrichr library Rummagene signatures
Set type: gene sets mined from supplementary tables of open-access papers
Resource: https://rummagene.com/

Labelled up (917):
ABAT, ABCB10, ABCC4, ABCC5, ABHD17C, ABL2, ABRACL, ACBD5, ACIN1, ACP2, ACP3, ACSL6, ACSS2, ACTN4, ACTR2, ADAM10, ADD1, ADD3, ADGRE1, ADIPOR1, AFF4, AGGF1, AGO2, AGPS, AHCTF1,
AIDA, AK4, AK4P3, AK9, AKAP13, ALAD, ALDH5A1, ALG13, AMFR, AMPD3, ANK1, ANKDD1A, ANKRD11, ANKRD27, ANKRD28, ANTXR2, AP1G1, AP1M1, AP2A1, AP2B1, AP3B1, APH1A, APP, ARCN1, AREL1,
ARFGEF1, ARHGAP30, ARHGAP4, ARHGAP6, ARHGEF12, ARHGEF2, ARID1A, ARIH1, ARMC8, ARMH1, ARNT, ARRDC4, ASB7, ASGR1, ASPHD2, ASXL2, ATAD2B, ATF7, ATG13, ATL3, ATP13A3, ATP2B4, ATP2C2, ATP6AP2, ATP7A,
ATPSCKMT, ATXN3, ATXN7, AVIL, AZIN1, BABAM1, BACH1, BAG4, BAG6, BAIAP2L1, BAP1, BAZ2A, BBOF1, BCAS3, BCL2L1, BCL2L11, BCL2L13, BCORL1, BICD2, BICRAL, BIRC8, BLOC1S6, BMP2K, BRAF, BRD4,
BRD8, BSG, BTF3, BTG2, BUD13, C4A, C4B, C4B_2, CALM1, CAMTA2, CAPN3, CASKIN1, CASTOR2, CASTOR3P, CASZ1, CAT, CBL, CCDC149, CCDC88B, CCNI, CCP110, CD302, CD93, CD99L2, CDC34,
CDC37, CDC42BPA, CDC50A, CDH26, CDK11A, CDK11B, CDK12, CDK19, CDKL1, CDKL5, CDKN1B, CDV3, CEBPZOS, CEMIP2, CEP135, CEP295NL, CEP350, CEP83, CEPT1, CERS5, CGGBP1, CHD2, CHFR, CHST2, CIC,
CLASP1, CLASRP, CLCN3, CLINT1, CLTC, CMIP, CNIH1, CNOT11, CNOT6, CNPPD1, COG5, COPA, COPS9, CORO7, COX20, CPEB3, CPSF7, CPT1A, CPT2, CR1, CR1L, CREB1, CREBBP, CRKL, CSDE1,
CSNK1G1, CSNK2A1, CSNK2A3, CSNK2B, CTDSP2, CTNNB1, CTSS, CTSZ, CUL3, CYB5A, CYBB, CYBRD1, CYP27A1, DCAF12, DCAF6, DDX6, DENND4B, DGAT1, DGKD, DHCR7, DHX16, DHX40, DHX8, DIAPH1, DICER1,
DIPK2A, DLG4, DNAJB14, DNASE1, DOCK11, DOCK2, DOCK5, DOCK8, DPP3, DPP8, DR1, DUS2, DVL3, DYNC1I2, DYNC1LI2, DYNLT4, E2F2, E2F4, ECPAS, EFEMP2, EGR1, EHBP1L1, EIF2AK1, EIF4EBP2, EIF4G2,
ELF2, ELOB, ELOF1, EML2, EML6, ENDOD1, ENTPD4, EP300, EPC1, EPG5, ERBIN, ETHE1, EXOC5, EXOC8, EXTL3, F13A1, F8A1, F8A2, F8A3, FAHD1, FAM107B, FAM110B, FAM114A1, FAM114A2, FAM117A,
FAM168A, FAM219A, FAM50A, FAM89B, FBH1, FBXO3, FBXO30, FBXO34, FBXO9, FCHO2, FCHSD2, FHL1, FKBP15, FLCN, FLII, FNBP1L, FOXO3, FRMD4B, FUNDC2, FURIN, FXR1, FZR1, GAB3, GAK, GALC,
GALNT1, GALNT10, GASK1B, GATAD2A, GBGT1, GCLC, GDAP2, GDF15, GFOD2, GGA3, GID4, GMPR, GNAS, GNB1, GOLGA2, GOLGB1, GOLPH3, GPAT4, GPATCH2L, GPI, GPR132, GPR146, GPX1, GRIP2, GSK3A,
GSPT1, GTF2I, GUCD1, GXYLT1, GYS1, H4C1, H4C11, H4C12, H4C13, H4C14, H4C15, H4C16, H4C2, H4C3, H4C4, H4C5, H4C6, H4C8, H4C9, H6PD, HAGH, HCFC1R1, HDGF, HDGFL2, HDGFL3,
HEATR5A, HECTD3, HERC4, HERPUD2, HIF1AN, HIPK2, HIPK3, HIVEP1, HK1, HLTF, HNMT, HNRNPU, HOOK2, HOOK3, HPS1, HSCB, HSD17B12, HUS1, IDS, IFT52, IGF1R, IGF2BP2, IGF2R, IL1RAP, IMPA1,
INAFM2, INO80D, INPP5K, INPPL1, INTS3, IPCEF1, IPMK, IPO8, IPPK, IQCE, IQGAP1, IREB2, IRGQ, ITCH, ITGB5, ITPR2, ITSN1, JAM3, JMJD1C, JOSD1, KAT2B, KAT6A, KATNIP, KCNH3, KCNMB3,
KCNRG, KCTD2, KCTD20, KCTD9, KDM2A, KDM4B, KDM5A, KDM6A, KEL, KIAA2013, KIDINS220, KIF13A, KIF1C, KIF21B, KIF3C, KLC1, KLF13, KLHDC10, KLHL15, KLHL18, KLHL28, KLHL5, KLHL6, KMT2B, KMT2C,
KMT2D, KMT5B, KPNA1, KRT1, LAIR1, LAIR2, LAMP1, LARP1, LARP4B, LCOR, LDB3, LDLR, LEMD2, LEPR, LGALS3, LILRA1, LILRA2, LILRA3, LILRA4, LILRA6, LILRB1, LILRB2, LILRB5, LIN54, LMBR1,
LMTK2, LOXL1, LRRK1, LRSAM1, LSM14A, LSM14B, LST1, LTBP1, LTBP2, LY75, LY75-CD302, LYPLA1, LYZ, MAFK, MAGI3, MAML1, MAP2K1, MAP2K2, MAP3K1, MAP3K13, MAPK6, MAPK7, MAPKAPK3, MARF1, MARK4,
MBD2, MBD5, MBD6, MBNL3, MBP, MCC, MED13, MED13L, MED20, METTL22, MFSD2B, MGRN1, MIB1, MICAL2, MIDN, MIMS2, MKRN1, MKRN4P, MLXIP, MMP24, MMUT, MNT, MON1B, MORC3, MPZL2,
MPZL3, MRTFA, MSH3, MSN, MSS51, MTMR10, MXI1, MXRA7, MYH10, MYH9, MYO5A, MYO9B, MYOF, NADSYN1, NAPB, NBR1, NCBP3, NCK2, NCKAP1L, NCKAP5L, NCOA1, NCOA2, NCOA3, NCOA4, NCOA6,
NCOR1, NDRG1, NDST2, NDUFAF7, NECTIN1, NEDD4, NEK9, NF1, NFAT5, NFIA, NIBAN2, NLK, NLRP3, NOTCH1, NPLOC4, NR3C1, NR6A1, NRAS, NRDE2, NRG1, NRM, NSF, NUDT19, NUP153, NUP50,
NUP98, NXF1, NXT2, OPA1, OSBP2, OSBPL11, OTUD1, OTUD5, OTULIN, P2RY14, PABIR1, PABPC1L, PAPOLG, PAPSS2, PARP4, PBX1, PCBP2, PCF11, PCMTD1, PDCD6IP, PDE4D, PDK1, PDLIM5, PDS5B, PEAK1,
PEDS1, PEDS1-UBE2V1, PFN4, PGAP6, PHF2, PHLPP1, PHYKPL, PIK3C3, PIK3CD, PIM1, PIN4, PIP4K2A, PIP5K1A, PITHD1, PITPNA, PLAGL1, PLCL2, PLD2, PLEC, PLEKHA2, PLEKHA3, PLEKHB2, PNPLA6, POLE4, POLK,
POLR1D, POLR2A, PP2D1, PPM1B, PPP3CB, PPP3R1, PPP6R3, PRDM2, PRDX2, PRDX6, PRKAA1, PRKACA, PRKAR1A, PRKAR2A, PRKAR2B, PRKCB, PRKCSH, PRMT2, PROSER1, PRPF38A, PRR14L, PRRC2A, PRRC2C, PSME3, PSME4,
PTBP3, PTP4A2, PTPN18, PTPRC, PTPRJ, PTTG1, PTTG2, PTTG3P, PUM2, RAB11B, RAB11FIP2, RAB14, RAB2B, RAB3GAP1, RAB3IP, RAB40C, RAB4A, RAB6A, RAB6C, RAB6D, RAD23A, RANBP2, RAPGEF2, RASA1, RASA2,
RB1, RBM10, RBM14, RBM14-RBM4, RBM38, RBMX, RC3H1, RC3H2, REL, RERE, RFLNB, RGCC, RGL1, RGP1, RGS10, RHOB, RHOU, RIC1, RIOK3, RIPK1, RIPOR3, RLF, RMND5A, RNF111, RNF115,
RNF123, RNF14, RNF2, RNF20, RNF40, RNF41, ROGDI, RPIA, RPL17, RPL21, RPL23, RPL31, RPL39, RPL9, RPS17, RPS3A, RPS9, RRP12, RTL8A, RTL8B, RTL8C, RUBCNL, RUNX1, SAFB, SAMD4B,
SART1, SBNO1, SCP2, SCYL2, SDCCAG8, SEC14L1, SEC23A, SEL1L, SELENBP1, SESN3, SETD2, SETD3, SETD5, SETD7, SETDB1, SF3B1, SFR1, SFXN1, SGSH, SH3BGRL2, SH3BP5, SH3KBP1, SIGLEC10, SIGLEC11, SIGLEC16,
SIPA1L1, SLAIN2, SLC14A1, SLC15A3, SLC1A5, SLC25A24, SLC25A28, SLC25A40, SLC31A1, SLC35A5, SLC35F5, SLC39A9, SLC46A3, SLC48A1, SLC4A1, SLC8B1, SLK, SLX4IP, SMG1, SNCA, SNRNP48, SNTB2, SNX15, SNX19, SOD1,
SON, SP2, SPEN, SPINT2, SPPL3, SPRY1, SPTB, SPTY2D1, SREK1IP1, SRF, SRRD, ST13, ST13P4, ST13P5, ST6GALNAC4, STAG1, STAM, STAT5A, STIM1, STK11, STK35, STK38, STK4, STRADB, STRN,
STX16, SUSD1, SYCE1L, SYNE1, SYNJ1, TAB3, TACC1, TANC2, TANGO2, TAPBP, TBC1D14, TBC1D2B, TBCB, TBL1X, TBL1XR1, TBL1Y, TCF7L2, TCP11L2, TDG, TENT2, TENT5C, TESC, TFDP2, TFR2, TFRC,
TGFB1, TGFBR2, TGM3, TGOLN2, THRAP3, TIAL1, TIPARP, TIRAP, TLN1, TLNRD1, TMCO6, TMED7, TMED7-TICAM2, TMEM131, TMEM131L, TMEM45B, TMEM63B, TMEM86B, TMEM87B, TMOD1, TMOD3, TNFRSF10A, TNFRSF10B, TNFRSF10C, TNFRSF10D,
TNKS2, TNRC18, TOMM7, TOPBP1, TOPORS, TP53BP2, TP53INP2, TPGS2, TPRG1L, TRAF6, TRAK2, TRAPPC8, TRIM13, TRIM23, TRIM33, TRIM58, TRIM8, TRIO, TRPS1, TRPV2, TSHZ3, TSPAN5, TSR3, TSTD2, TTC33,
TTC7B, TTLL3, TUBB2A, TUBB2B, TUBB3, TXNRD1, TYK2, TYW5, UBA1, UBA6, UBB, UBE2E1, UBE2I, UBE2M, UBE2O, UBE3B, UBE4A, UBE4B, UBL3, UBQLN2, UBR1, UBR4, UBXN7, UEVLD, UFC1,
UGGT1, UNC45A, USF3, USP12, USP22, USP34, USP38, USP49, USP50, USP7, USP9X, VAMP4, VCF1, VCL, VCP, VPS13B, VPS28, VPS4B, VPS54, VPS8, WARS1, WASF2, WASHC2A, WASHC2C, WBP1L,
WDR37, WDR45, WDTC1, WIPI2, WWP2, XIAP, XRN2, YBX3, YTHDF3, ZBTB22, ZBTB48, ZC3H4, ZCCHC3, ZDHHC2, ZDHHC5, ZDHHC7, ZEB2, ZER1, ZFP36L1, ZFP91, ZFYVE1, ZKSCAN1, ZMYM2, ZNF189, ZNF217,
ZNF24, ZNF282, ZNF292, ZNF407, ZNF518A, ZNF592, ZNF638, ZNF641, ZNF646, ZNF654, ZNF687, ZNF768, ZNF780A, ZNF880, ZNRF1, ZSWIM8, ZYG11B

Set: PMC9702864-12985 2022 1930 MOESM3 ESM.xlsx-only Sepsis Up-Gene Id
Study: PMC9702864
